Lithoptysis
Homo sapiens, Human Phenotype Ontology gene annotations

Expectoration (coughing up) of a broncholith. Broncholithiasis is defined as the presence of calculi in the tracheobronchial tree. It is a rare disease but can be characterized by clinical and radiological findings of a calcified lymph node eroding bronchial wall and opening into the bronchial lumen.

Identifier: HP:0032543
Parent terms: is a Abnormal sputum

Genes with this phenotype in their diseases (53):
- FOXJ1 (forkhead box J1): Primary ciliary dyskinesia (ORPHA:244, occasional)
- CFAP300 (cilia and flagella associated protein 300): Primary ciliary dyskinesia (ORPHA:244, occasional)
- TTC12 (tetratricopeptide repeat domain 12): Primary ciliary dyskinesia (ORPHA:244, occasional)
- RPGR (retinitis pigmentosa GTPase regulator): Primary ciliary dyskinesia (ORPHA:244, occasional)
- ODAD3 (outer dynein arm docking complex subunit 3): Primary ciliary dyskinesia (ORPHA:244, occasional)
- DNAH7 (dynein axonemal heavy chain 7): Primary ciliary dyskinesia (ORPHA:244, occasional)
- RSPH9 (radial spoke head component 9): Primary ciliary dyskinesia (ORPHA:244, occasional)
- DNAAF1 (dynein axonemal assembly factor 1): Primary ciliary dyskinesia (ORPHA:244, occasional)
- DNAAF4 (dynein axonemal assembly factor 4): Primary ciliary dyskinesia (ORPHA:244, occasional)
- DNAL1 (dynein axonemal light chain 1): Primary ciliary dyskinesia (ORPHA:244, occasional)
- DRC2 (dynein regulatory complex subunit 2): Primary ciliary dyskinesia (ORPHA:244, occasional)
- CCDC39 (coiled-coil domain 39 molecular ruler complex subunit): Primary ciliary dyskinesia (ORPHA:244, occasional)
- DNAAF5 (dynein axonemal assembly factor 5): Primary ciliary dyskinesia (ORPHA:244, occasional)
- SPAG1 (sperm associated antigen 1): Primary ciliary dyskinesia (ORPHA:244, occasional)
- GAS2L2 (growth arrest specific 2 like 2): Primary ciliary dyskinesia (ORPHA:244, occasional)
- RSPH3 (radial spoke head 3): Primary ciliary dyskinesia (ORPHA:244, occasional)
- SPEF2 (sperm flagellar and cilia associated 2): Primary ciliary dyskinesia (ORPHA:244, occasional)
- MCIDAS (multiciliate differentiation and DNA synthesis associated cell cycle protein): Primary ciliary dyskinesia (ORPHA:244, occasional)
- ODAD1 (outer dynein arm docking complex subunit 1): Primary ciliary dyskinesia (ORPHA:244, occasional)
- ZMYND10 (zinc finger MYND-type containing 10): Primary ciliary dyskinesia (ORPHA:244, occasional)
- DNAH11 (dynein axonemal heavy chain 11): Primary ciliary dyskinesia (ORPHA:244, occasional)
- RSPH4A (radial spoke head component 4A): Primary ciliary dyskinesia (ORPHA:244, occasional)
- DNAAF19 (dynein axonemal assembly factor 19): Primary ciliary dyskinesia (ORPHA:244, occasional)
- NEK10 (NIMA related kinase 10): Primary ciliary dyskinesia (ORPHA:244, occasional)
- DNAI2 (dynein axonemal intermediate chain 2): Primary ciliary dyskinesia (ORPHA:244, occasional)
- NME8 (NME/NM23 family member 8): Primary ciliary dyskinesia (ORPHA:244, occasional)
- DRC4 (dynein regulatory complex subunit 4): Primary ciliary dyskinesia (ORPHA:244, occasional)
- DRC1 (dynein regulatory complex subunit 1): Primary ciliary dyskinesia (ORPHA:244, occasional)
- DNAH9 (dynein axonemal heavy chain 9): Primary ciliary dyskinesia (ORPHA:244, occasional)
- OFD1 (OFD1 centriole and centriolar satellite protein): Primary ciliary dyskinesia (ORPHA:244, occasional)
- STK36 (serine/threonine kinase 36): Primary ciliary dyskinesia (ORPHA:244, occasional)
- CCDC40 (coiled-coil domain 40 molecular ruler complex subunit): Primary ciliary dyskinesia (ORPHA:244, occasional)
- DNAJB13 (DnaJ heat shock protein family (Hsp40) member B13): Primary ciliary dyskinesia (ORPHA:244, occasional)
- DNAH1 (dynein axonemal heavy chain 1): Primary ciliary dyskinesia (ORPHA:244, occasional)
- DNAAF2 (dynein axonemal assembly factor 2): Primary ciliary dyskinesia (ORPHA:244, occasional)
- CFAP298 (cilia and flagella associated protein 298): Primary ciliary dyskinesia (ORPHA:244, occasional)
- RSPH1 (radial spoke head component 1): Primary ciliary dyskinesia (ORPHA:244, occasional)
- HYDIN (HYDIN axonemal central pair apparatus protein): Primary ciliary dyskinesia (ORPHA:244, occasional)
- CCNO (cyclin O): Primary ciliary dyskinesia (ORPHA:244, occasional)
- CFAP221 (cilia and flagella associated protein 221): Primary ciliary dyskinesia (ORPHA:244, occasional)
- DNAAF6 (dynein axonemal assembly factor 6): Primary ciliary dyskinesia (ORPHA:244, occasional)
- DNAAF11 (dynein axonemal assembly factor 11): Primary ciliary dyskinesia (ORPHA:244, occasional)
- DNAI1 (dynein axonemal intermediate chain 1): Primary ciliary dyskinesia (ORPHA:244, occasional)
- NME5 (NME/NM23 family member 5): Primary ciliary dyskinesia (ORPHA:244, occasional)
- DNAAF3 (dynein axonemal assembly factor 3): Primary ciliary dyskinesia (ORPHA:244, occasional)
- ODAD4 (outer dynein arm docking complex subunit 4): Primary ciliary dyskinesia (ORPHA:244, occasional)
- DNAH5 (dynein axonemal heavy chain 5): Primary ciliary dyskinesia (ORPHA:244, occasional)
- CFAP74 (cilia and flagella associated protein 74): Primary ciliary dyskinesia (ORPHA:244, occasional)
- ODAD2 (outer dynein arm docking complex subunit 2): Primary ciliary dyskinesia (ORPHA:244, occasional)
- BRWD1 (bromodomain and WD repeat domain containing 1): Primary ciliary dyskinesia (ORPHA:244, occasional)
- LRRC56 (leucine rich repeat containing 56): Primary ciliary dyskinesia (ORPHA:244, occasional)
- CLXN (calaxin): Primary ciliary dyskinesia (ORPHA:244, occasional)
- DAW1 (dynein assembly factor with WD repeats 1): Primary ciliary dyskinesia (ORPHA:244, occasional)
